Compound: INDALPINE
Species: Homo sapiens
Database: Probes & Drugs

Targets (8):
- HTR2A (5-hydroxytryptamine receptor 2A): biochemical pActivity 6.7
- HTR1B (5-hydroxytryptamine receptor 1B): biochemical pActivity 5.35
- SLC6A4 (solute carrier family 6 member 4): inhibitor; biochemical pActivity 7.52; drug target
- SLC6A3 (solute carrier family 6 member 3): biochemical pActivity 5.98
- SLC6A2 (solute carrier family 6 member 2): biochemical pActivity 5.8
- ARRB2 (arrestin beta 2): biochemical pActivity 5.49
- HTR3A (5-hydroxytryptamine receptor 3A): biochemical pActivity 5.49
- HTR1A (5-hydroxytryptamine receptor 1A): biochemical pActivity 5.04
